HP_ABNORMAL_NATURAL_KILLER_CELL_MORPHOLOGY
Homo sapiens, MSigDB 2026.2.Hs, Human Phenotype Ontology

Abnormal natural killer cell morphology. An anomaly of the natural killer cell, which is a lymphocyte that can spontaneously kill a variety of target cells without prior antigenic activation via germline encoded activation receptors. It also regulates immune responses via cytokine release and direct contact with other cells. [https://orcid.org/0000-0002-0736-9199, PMID:21212348]

Exact source: HP:0012176

Members (58):
- AK2 (adenylate kinase 2)
- AP3B1 (adaptor related protein complex 3 subunit beta 1)
- B2M (beta-2-microglobulin)
- CARD9 (caspase recruitment domain family member 9)
- CBLB (Cbl proto-oncogene B)
- CD3D (CD3 delta subunit of T-cell receptor complex)
- CD3E (CD3 epsilon subunit of T-cell receptor complex)
- CD40LG (CD40 ligand)
- CD70 (CD70 molecule)
- COPG1 (coat protein complex I subunit gamma 1)
- COPZ1 (coat protein complex I subunit zeta 1)
- DCLRE1B (DNA cross-link repair 1B)
- DCLRE1C (DNA cross-link repair 1C)
- DNMT3B (DNA methyltransferase 3 beta)
- DOCK8 (dedicator of cytokinesis 8)
- ELF4 (E74 like ETS transcription factor 4)
- FCGR3A (Fc gamma receptor IIIa)
- GATA2 (GATA binding protein 2)
- GINS1 (GINS complex subunit 1)
- GUK1 (guanylate kinase 1)
- IKBKB (inhibitor of nuclear factor kappa B kinase subunit beta)
- IKZF2 (IKAROS family zinc finger 2)
- IL2RG (interleukin 2 receptor subunit gamma)
- IL6ST (interleukin 6 cytokine family signal transducer)
- IRAK4 (interleukin 1 receptor associated kinase 4)
- IRF1 (interferon regulatory factor 1)
- IRF4 (interferon regulatory factor 4)
- ITPR3 (inositol 1,4,5-trisphosphate receptor type 3)
- JAK3 (Janus kinase 3)
- KNSTRN (kinetochore localized astrin (SPAG5) binding protein)
- LAT (linker for activation of T cells)
- LYST (lysosomal trafficking regulator)
- MAN2B2 (mannosidase alpha class 2B member 2)
- MAP3K14 (mitogen-activated protein kinase kinase kinase 14)
- MCM10 (minichromosome maintenance 10 replication initiation factor)
- MCM4 (minichromosome maintenance complex component 4)
- MYD88 (MYD88 innate immune signal transduction adaptor)
- NHEJ1 (non-homologous end joining factor 1)
- NLRC4 (NLR family CARD domain containing 4)
- ORAI1 (ORAI calcium release-activated calcium modulator 1)
- PGM3 (phosphoglucomutase 3)
- PIK3CD (phosphatidylinositol-4,5-bisphosphate 3-kinase catalytic subunit delta)
- PIK3CG (phosphatidylinositol-4,5-bisphosphate 3-kinase catalytic subunit gamma)
- PIK3R1 (phosphoinositide-3-kinase regulatory subunit 1)
- POLD1 (DNA polymerase delta 1, catalytic subunit)
- POLD3 (DNA polymerase delta 3, accessory subunit)
- PRKDC (protein kinase, DNA-activated, catalytic subunit)
- PSMB9 (proteasome 20S subunit beta 9)
- PTPRC (protein tyrosine phosphatase receptor type C)
- RAG1 (recombination activating 1)
- RAG2 (recombination activating 2)
- RIPK1 (receptor interacting serine/threonine kinase 1)
- SASH3 (SAM and SH3 domain containing 3)
- SP110 (SP110 nuclear body protein)
- SYK (spleen associated tyrosine kinase)
- TOM1 (target of myb1 membrane trafficking protein)
- TOP2B (DNA topoisomerase II beta)
- XIAP (X-linked inhibitor of apoptosis)
